positive regulation of protein kinase B signaling
Homo sapiens, miEAA, miRPathDB GO Biological process mature

microRNAs (31):
hsa-miR-452-5p hsa-miR-132-3p hsa-miR-29a-3p hsa-miR-200b-3p hsa-miR-200c-3p hsa-miR-301a-5p hsa-miR-574-3p hsa-miR-429 hsa-miR-125a-5p hsa-miR-34a-5p hsa-miR-223-3p hsa-miR-199a-5p hsa-miR-101-3p hsa-miR-135a-5p hsa-miR-130a-3p hsa-miR-376c-3p hsa-miR-143-3p hsa-miR-6826-5p hsa-miR-27a-5p hsa-miR-126-3p hsa-miR-133b hsa-miR-224-5p hsa-miR-144-3p hsa-miR-152-3p hsa-miR-145-5p
hsa-miR-29b-3p hsa-miR-34c-5p hsa-miR-125b-5p hsa-miR-22-3p hsa-miR-140-5p hsa-miR-124-3p
